# ABarapapaapp

Organism: Caenorhabditis elegans
Source: Alliance of Genome Resources curated wild-type expression

embryonic cell

Genes expressed here (2):
- egl-18 (Putative transcription factor egl-18): (Nematoda Life Stage, in situ reporter) PMID:11532911
- elt-6 (Transcription factor elt-6): (Nematoda Life Stage, in situ reporter) PMID:11532911

Identifier: WBbt:0006602
Parent terms: is a apoptotic cell; is a embryonic cell
